# Hemopexin, conserved site

Organism: Homo sapiens
Source: Harmonizome dataset InterPro Predicted Protein Domain Annotations
Set type: protein domain
Association: protein-protein domain associations by sequence similarity to domain signatures
Measurement: association by computational motif search

Genes (17):
- HPX (hemopexin)
- MMP1 (matrix metallopeptidase 1)
- MMP10 (matrix metallopeptidase 10)
- MMP11 (matrix metallopeptidase 11)
- MMP12 (matrix metallopeptidase 12)
- MMP13 (matrix metallopeptidase 13)
- MMP14 (matrix metallopeptidase 14)
- MMP15 (matrix metallopeptidase 15)
- MMP16 (matrix metallopeptidase 16)
- MMP2 (matrix metallopeptidase 2)
- MMP24 (matrix metallopeptidase 24)
- MMP27 (matrix metallopeptidase 27)
- MMP3 (matrix metallopeptidase 3)
- MMP8 (matrix metallopeptidase 8)
- MMP9 (matrix metallopeptidase 9)
- PRG4 (proteoglycan 4)
- VTN (vitronectin)

Link: https://www.ebi.ac.uk/interpro/entry/IPR018486
